Organism: Homo sapiens
Source: Harmonizome dataset GO Biological Process Annotations 2015
Set type: biological process

Genes (7):
- AURKA (aurora kinase A)
- NDEL1 (nudE neurodevelopment protein 1 like 1)
- NEK2 (NIMA related kinase 2)
- KIF3B (kinesin family member 3B)
- KIF11 (kinesin family member 11)
- CNTROB (centrobin, centriole duplication and spindle assembly protein)
- NDE1 (nudE neurodevelopment protein 1)

Gene set: centrosome separation
The process in which duplicated centrosome components move away from each other. The centriole pair within each centrosome becomes part of a separate microtubule organizing center that nucleates a radial array of microtubules called an aster. The two asters move to opposite sides of the nucleus to form the two poles of the mitotic spindle. (Gene Ontology, GO_0051299)
Link: http://amigo.geneontology.org/amigo/term/GO:0051299
